Transcription factor: ZNF726 (zinc finger protein 726)
Species: Homo sapiens
Database: ChEA3 tissue library, adipose
Content: genes co-expressed with the factor in samples of this tissue

Co-expressed genes (300):
DRAXIN, FAAP24, DNAAF1, OLA1P2, RP11-192H23.4, FAM221A, NANOG, ARHGEF39, XKR5, ATCAY, GRAMD4P3, MSH5, HMGN2P46, SP140L, SNX29P2, ZNF169, LCN15, HNRNPA3P3, ZNF850, RP11-114M5.1, RP1-179P9.3, ACP4, RP11-1074O12.1, VPS26BP1, RP11-162A23.5,
MTCO1P53, RPL5P22, RBMS2P1, ADIPOR1P2, RPL37AP1, AC104389.2, KLF1, RHOQP2, CTD-3148I10.9, NPHP1, RP11-349N19.2, AC104389.1, SYN1, CCDC83, WDR62, CTD-2647E9.1, RP11-677N16.1, MVB12B, ZSCAN12, GYPB, TMT1B, AC006486.9, RP11-545A16.3, H2BC7, SPATA22,
LIPT1, ADGRG5, CTD-2349B8.1, PMS2P4, MIOS, CDKN2D, GYPE, FEZF2, TAF1A, CLN8, H2BC15, RP11-104C4.6, PVRIG, ZNF473, PUS7, NAF1, SPRY3, TRIM58, KIAA1549, ZXDA, A1BG, RP11-1070B7.3, S1PR4, C15orf40, HBD,
HBG1, LINS1, PTPRCAP, CCDC28B, ZNF696, TVP23C, ARVCF, C5AR2, TIGD6, CPAP, WDR73, TOP6BL, ARID3B, MLLT3, RP11-382A20.3, PHLDB3, ZNF793, RCOR1, GLB1L, BORCS8-MEF2B, ATXN7L1, ALKBH4, YIPF4, NDUFAF6, RPL30P14,
ADAMTSL5, RNASEH2A, ABAT, H4C5, ZNF830, PLAGL2, AC240274.1, RTTN, SLMAP, PAQR4, SLF2, STK33, GPAA1P2, YDJC, WHAMM, DCK, USP37, TSPOAP1, CBFA2T2, TYW2, ANKRD54, ZNF557, AC093838.4, SLC9A4, LTO1,
RHOXF2B, LINC01347, PGM2L1, DDX51, AREG, PHOSPHO1, RNLS, TREM1, CLYBL, RRP7A, ZC3H13, LEO1, H2AX, RHD, DEDD2, RNF20, RFTN2, ZNF302, HEMK1, TBC1D31, H2BC18, BTRC, MED28, MAPKAPK5, ATP4A,
ZNF717, USP28, NPIPA8, LGI2, ZNF212, NUBPL, NEDD4, LRP8, TXNRD3, NBPF26, FLVCR1, WDR13, DCUN1D1, TOP3A, ZDHHC15, ZC2HC1C, TAFAZZIN, DHX57, TZMP1, SDE2, UBXN2A, DIPK1B, RP5-862P8.2, SMG1P4, GMPR,
IKZF4, NBPF15, PALM2AKAP2, PLA2G4E, LIX1L, ZBTB43, ELP4, ZNF777, CCDC66, CCDC122, PLEKHH3, NOG, CDH12, SIRT5, TMEM212, VAV1, TNFSF14, COX18, NKAP, POC1B-GALNT4, SANBR, CCDC144BP, AGPAT4, DNAJC17, CCDC200,
KIAA1143, RAB11FIP4, ZNF480, TMEM182, HSD3BP5, H3C10, FAM117A, CARF, TTR, COG8, TFIP11, PLEKHA6, RAD50, CFAP54, SNCA, RFWD3, ZNF493, SULT1B1, RTEL1, UTP11, MRM2, STAG3L3, ZNF345, GTF2H1, TEKT4P2,
DNAJA4, PPHLN1, RUNDC1, EEF2KMT, SETD6, TXNL4A, BBIP1, CRLF3, SYTL2, WDR90, NCOR1, GNAI3, TRNAU1AP, REPS1, RETREG3, GSG1, ADAMTSL3, PHACTR1, UBXN7, MED11, KIN, AMACR, PTGER2, CHAF1A, RP11-568K15.1,
RP5-1000K24.2, ACBD7, ZNF556, CYSLTR1, C4orf36, ZNF716, AC110926.4, HRG, MORC4, L2HGDH, SPC25, BCL2L14, OR7E94P, CTB-134H23.3, GPHN, KPNA5, MIPOL1, MOBP, GPR82, RP4-701O16.5, PCDH11Y, ASTN2, DOP1B, MYT1L, HERC2P8,
HERC2P5, MTCO1P1, SLC28A2, OPHN1, UTS2B, TMEM45A, SIRT3, MAST1, SLCO1A2, XKR9, FARP1, AL354828.2, DAND5, ADAM3A, RP11-809N15.3, FSIP2, MAB21L3, ZNF774, RP11-153M7.3, DCDC1, RP11-231P20.2, HHLA1, P2RX5-TAX1BP3, ORC4, TBC1D8B
